Disease: carboxypeptidase N deficiency
Species: Mus musculus
Database: Alliance of Genome Resources disease annotations
Description: A plasma protein metabolism disease characterized by low levels of carboxypeptidase N in the serum that may result in episodic angioedema, chronic urticaria, asthma and/or allergic hypersensitivity that has material basis in homozygous or compound heterozygous mutation in the CPN1 gene on chromosome 10q24.2.
Identifier: DOID:0111583
Synonyms: anaphylotoxin inactivator deficiency; CPND; deficiency of carboxypeptidase B
Parent terms: is a autosomal recessive disease; is a plasma protein metabolism disease; is a amino acid metabolic disorder
Evidence codes: IEA electronic annotation

Associated genes (1):
- Cpn1 (carboxypeptidase N, polypeptide 1): implicated via orthology, IEA based on CPN1 (Hsa)
